Organism: Homo sapiens
Source: ChEA3 tissue library, urinary
Content: genes co-expressed with the factor in samples of this tissue

Co-expressed genes (300):
MRPS17P1, EBPL, C2CD3, GEMIN6, CDHR4, WFDC8, ARIH2OS, FAM221A, RP13-130D24.1, PTGES3L, TMEM192, SLC5A5, CCDC27, DNAAF1, RP11-570L14.1, MPIG6B, RP11-804M7.1, CEACAM8, C5AR2, ZNF70, CMC2, TRIM73, PNPT1, FLJ42102, SVOP,
ZNF445, POLR3K, TERB1, ZNF766, ASB11, ZNF556, ZSCAN22, LBHD1, TCEANC2, ATP1B4, C1orf167, DMC1, ZIM3, TSLIG3C, ZBTB8B, GPR12, BEND2, STKLD1, MS4A10, CRX, DEPDC4, SCAND2P, RP11-270M14.1, SLC27A5, ZNF791,
CIBAR1P2, GTF2IP11, ZNF419, TLCD2, P2RX5-TAX1BP3, TRAPPC2, GFI1B, SPRED3, DNAJC5B, METTL21A, CA5A, CTRC, NKAP, LRRD1, RP11-586D19.1, ART3, FUT8, PANO1, ZNF674, TBCCD1, ZNF90P3, CFAP74, TRIM41, CD300LG, AL353898.1,
HINFP, AKR1D1, AP006285.1, AP006285.2, SLC19A4P, RBM22P2, CTB-134H23.3, FCAR, CFAP97D1, MORN3, AZU1, RP11-2I17.1, IGHVII-30-43, HMGB1P8, NTAN1, SPATA21, OPRD1, MTND4P30, GOSR1, TAF8, NSRP1, RPS6KA5, RP11-644F5.10, LINC02210, PSPN,
OPA3, WDR31, MPLKIP, RP11-307A17.2, ST3GAL2, LRMDA, HOATZ, AMD1P4, TRIM72, IL40, PRR27, ZDHHC24, AP4S1, PAAF1, TMEM17, CSTL1, FAM227A, ZBTB25, MTO1, RP11-286N22.8, MED28, ASB18, ZNF843, CLVS1, ZNF483,
RP11-331G2.6, ABHD1, TLCD3B, IZUMO2, ZBTB8A, RP11-1016B18.1, ADGRD2, SPN, TCF23, VN2R1P, ZNF793, AC111200.2, P2RX4, RP11-366I13.3, CHST12, CTD-2521M24.4, DYDC1, DAND5, KCNJ14, ZNF716, C2orf81, GMEB1, C17orf75, XPNPEP3, RP4-701O16.5,
ZNF557, ZNF829, RPS6P20, INPP5B, SLC24A4, LIX1L, PSMG4, HCAR1, ZNF382, CA6, SPMAP1, NOL9, PMCHL1, GPN2, TRMT10B, IL12RB1, TMEM266, IARS2P1, TBC1D27P, GRK7, OR7D2, UBE2Q2P2, AC074019.2, FBXO27, SWSAP1,
EIF3EP2, ZNF8, IHO1, C3orf62, RBM28, METTL2B, KRT42P, AL354828.1, HSCB, LILRA6, TRUB2, NRDE2, PRSS40A, CBFA2T2, CSF2RA, SH2D3A, FRRS1L, CNBD2, GATD1, KIR3DX1, ZNF620, PRAM1, KCNA7, AACS, COQ6,
PRR23C, A1BG, NUP210L, RPP14, TRPC5, DHODH, RP11-266L9.1, RAD51D, AP1M1, RP11-809N15.3, BRDT, FAM153A, CIMIP5, BCAS4, GP6, ZBTB3, IBA57, WDR45, RP3-499B10.3, MDS2, FAAP24, HAMP, MTPAP, RP11-1348G14.1, ORAI2,
RND1, CATSPERD, OTUD6A, TRPV1, RP5-859M6.1, CEP76, AC105339.1, RP1-296G17.3, PCDHA9, SLC11A1, GTF2IRD2, HEMK1, ZNF383, NPFFR1, PSMD9, SLC35E3, ORC6, ZNF490, FLT3LG, PLA2G2C, STMND1, LETM2, RP11-1006G14.5, GFOD2, LRIG2,
KIF18B, OR51E2, TMEM170A, SSTR2, WDR97, MOGAT3, COX6B2, ZNF273, USHBP1, CCDC163, RP11-266I3.1, ZNF169, RNF41, TMEM239, RP11-77H9.1, INGX, RP11-9E13.4, LRRC27, FGF22, BNIP3P28, RSPH10B2, RASGRP3, ZCCHC8, DFFB, EXOSC6,
TCEANC, NLRP12, LRTOMT, SAG, ZNF713, MAPKAPK5, SAR1B, FBXL18, PRDX3P2, UQCRHL, CCL16, SPRYD4, KRT8P29, GPR82, KRTAP9-6, HMGB1P39, FAM177A1, NME6, RP11-197P3.1, COG8, NAP1L6P, E2F3P2, TSPAN31, SETDB2, SLC26A8

Transcription factor: ZNF554 (zinc finger protein 554)
